Disease: mitochondrial metabolism disease
Species: Danio rerio
Database: Alliance of Genome Resources disease annotations
Description: An inherited metabolic disorder that involves mitochondrial metabolism dysfunction.
Identifier: DOID:700
Synonyms: Mitochondrial Disease; mitochondrial diseases; Mitochondrial Disorder; Mitochondrial Disorders; Mitochondrial Electron Transport Chain Deficiencies; Mitochondrial Respiratory Chain Deficiencies
Parent terms: is a inherited metabolic disorder
Child terms with annotated genes: Bjornstad syndrome (1); coenzyme Q10 deficiency disease (11); deafness-dystonia-optic neuronopathy syndrome (3); combined oxidative phosphorylation deficiency (60); multiple acyl-CoA dehydrogenase deficiency (5); mitochondrial complex I deficiency (46); mitochondrial complex II deficiency (6); ethylmalonic encephalopathy (1); hypomyelinating leukodystrophy 4 (1); hypotonia-cystinuria syndrome (1); mitochondrial DNA depletion syndrome (31); multiple mitochondrial dysfunctions syndrome (13); neurodevelopmental disorder with cardiomyopathy, spasticity, and brain abnormalities (1); neonatal severe encephalopathy with lactic acidosis and brain abnormalities (1); neurodevelopmental disorder with ataxia and brain abnormalities (1); mitochondrial Parkinson's disease (4); very long chain acyl-CoA dehydrogenase deficiency (2); developmental and epileptic encephalopathy 39 (1); mitochondrial pyruvate carrier deficiency (1); HMG-CoA synthase 2 deficiency (1); Wolfram syndrome 2 (1); mitochondrial complex III deficiency (13); mitochondrial complex V (ATP synthase) deficiency (10); sensory ataxic neuropathy, dysarthria, and ophthalmoparesis (1); optic atrophy 1 (3); GRACILE syndrome (1); sarcosinemia (1); Friedreich ataxia (4); pyruvate decarboxylase deficiency (9); pyruvate carboxylase deficiency disease (2); cytochrome-c oxidase deficiency disease (56); Leber hereditary optic neuropathy (22); Mitochondrial Cytopathy (57); Succinate-Coa Ligase Deficiency (1); Encephalopathy due to Defective Mitochondrial and Peroxisomal Fission (4); carbamoyl phosphate synthetase I deficiency disease (2)
Evidence codes: IEA electronic annotation; TAS traceable author statement

Associated genes (40):
- ndufs8a (NADH:ubiquinone oxidoreductase core subunit S8a): implicated via orthology, IEA based on ndus-8 (Cel)
- mpv17 (mitochondrial inner membrane protein MPV17): implicated via orthology, IEA based on SYM1 (Sce)
- ndufaf1 (NADH:ubiquinone oxidoreductase complex assembly factor 1): implicated via orthology, IEA based on NdufAF1 (Dme)
- vars2 (valyl-tRNA synthetase 2, mitochondrial): implicated via orthology, IEA based on VAS1 (Sce)
- ndufv1 (NADH:ubiquinone oxidoreductase core subunit V1): implicated via orthology, IEA based on nuo-1 (Cel)
- wars2 (tryptophanyl tRNA synthetase 2, mitochondrial): implicated via orthology, IEA based on MSW1 (Sce)
- mt-atp6 (ATP synthase 6, mitochondrial): implicated via orthology, IEA based on mt:ATPase6 (Dme)
- lars2 (leucyl-tRNA synthetase 2, mitochondrial): implicated via orthology, IEA based on NAM2 (Sce)
- ndufs8b (NADH:ubiquinone oxidoreductase core subunit S8b): implicated via orthology, IEA based on ndus-8 (Cel)
- slc25a1b (slc25a1 solute carrier family 25 member 1b): implicated via orthology, IEA based on sea (Dme)
- cbr4 (carbonyl reductase 4): implicated via orthology, IEA based on OAR1 (Sce)
- slc25a6 (solute carrier family 25 member 6): implicated via orthology, IEA based on ant-1.1 (Cel), sesB (Dme)
- dars2 (aspartyl-tRNA synthetase 2, mitochondrial): implicated via orthology, IEA based on DARS2 (Hsa)
- atp5f1b (ATP synthase F1 subunit beta): implicated via orthology, IEA based on ATP5F1B (Hsa)
- cpt2 (carnitine palmitoyltransferase 2): implicated via orthology, IEA based on CPT2 (Hsa)
- slc25a3a (solute carrier family 25 member 3a): implicated via orthology, IEA based on PIC2 (Sce), SLC25A3 (Hsa)
- hadhb (hydroxyacyl-CoA dehydrogenase trifunctional multienzyme complex subunit beta): implicated via orthology, IEA based on HADHB (Hsa)
- mt-co1 (cytochrome c oxidase I, mitochondrial): implicated via orthology, IEA based on mt:CoI (Dme)
- uqcrfs1 (ubiquinol-cytochrome c reductase, Rieske iron-sulfur polypeptide 1): implicated via orthology, IEA based on Uqcrfs1 (Mmu)
- mt-nd2 (NADH dehydrogenase 2, mitochondrial): implicated via orthology, IEA based on mt:ND2 (Dme)
- mccc2 (methylcrotonyl-CoA carboxylase subunit 2): implicated via orthology, IEA based on MCCC2 (Hsa)
- si:dkey-251i10.1 (si:dkey-251i10.1): implicated via orthology, IEA based on ant-1.1 (Cel), sesB (Dme)
- mpv17l2 (MPV17 mitochondrial inner membrane protein like 2): implicated via orthology, IEA based on SYM1 (Sce)
- tamm41 (TAM41 mitochondrial translocator assembly and maintenance homolog): implicated via orthology, IEA based on TAM41 (Sce)
- mars2 (methionyl-tRNA synthetase 2, mitochondrial): implicated via orthology, IEA based on MetRS-m (Dme)
- dguok (deoxyguanosine kinase): implicated via orthology, IEA based on DGUOK (Hsa)
- polg (polymerase (DNA directed), gamma): implicated, TAS (muz120) PMID:26519465; TAS (muz119) PMID:26519465
- slc25a5 (solute carrier family 25 member 5): implicated via orthology, IEA based on ant-1.1 (Cel), sesB (Dme)
- slc25a4 (solute carrier family 25 member 4): implicated via orthology, IEA based on ant-1.1 (Cel), sesB (Dme)
- slc25a1a (solute carrier family 25 member 1a): implicated via orthology, IEA based on sea (Dme)
- ndufs1 (NADH:ubiquinone oxidoreductase core subunit S1): implicated via orthology, IEA based on ND-75 (Dme), nuo-5 (Cel)
- ndufs4 (NADH:ubiquinone oxidoreductase subunit S4): implicated via orthology, IEA based on lpd-5 (Cel)
- letm1 (leucine zipper and EF-hand containing transmembrane protein 1): implicated via orthology, IEA based on MDM38 (Sce)
- ndufv2 (NADH:ubiquinone oxidoreductase core subunit V2): implicated via orthology, IEA based on nduv-2 (Cel)
- slc25a3b (solute carrier family 25 member 3b): implicated via orthology, IEA based on PIC2 (Sce), SLC25A3 (Hsa)
- si:ch211-120k19.1 (si:ch211-120k19.1): implicated via orthology, IEA based on SYM1 (Sce)
- sco2 (synthesis of cytochrome C oxidase 2): implicated via orthology, IEA based on sco-1 (Cel)
- mrps12 (mitochondrial ribosomal protein S12): implicated via orthology, IEA based on tko (Dme)
- gtpbp3 (GTP binding protein 3, mitochondrial): implicated, TAS PMID:27184967
- tomm70 (translocase of outer mitochondrial membrane 70): implicated via orthology, IEA based on TOMM70 (Hsa), Tom70 (Dme)

Further genes annotated to more specific terms (286):
nubpl, coxfa4b, tk2, ptcd3, cyc1, tufm, apoa4a, rnaseh1, mrpl49, fbxl4, col18a1a, sdha, mt-nd6, pus1, mrps14, eya1, chchd4b, coq8ab, mt-nd4l, mrpl39, rrm1, pdha1a, chchd4a, rdh12, ndufaf8,
slc25a10b, timm8a, msto1, nfs1, slc25a10a, timm29, coq7, lias, ucp2, mgme1, lrpprc, coq5, ndufa13, atp5mc1, mrps28, ndufa12, chchd10, coxfa4a, mipepb, txn2, pdss1, hmgcs1, iba57, pdss2, mrps22,
uqcrc2b, foxred1, acadl, slc25a32b, yars2, coq8aa, dna2, surf1, isca1, pet100, mt-nd5, mrps7, adck2, opa1, mul2, timm13, rmnd1, sdhb, mrpl3, cox6b1, ciao1, sco1, cox5bb, ndufb8, trmt5,
cep89, mt-nd1, apoa4b.1, pdp1, sardh, bcs1l, mto1, fxn, tymp, mrps16, sdhda, c1qbp, ndufs2, cox16, acadvl, cars2, etfdh, ndufb3, cox4i1l, chchd2, ndufa8, iscua, prickle3, polrmt, aifm1,
cox4i2, ndufa11, cox6a2, cox7a1, cox6b2, sod2, ndufa6, cps1, pck2, ndufb10, wfs1a, atp5mc3a, ndufs3, uqcrq, mrps25, sdhaf3, ndufa9b, ndufa10, pdhx, ndufb7, lipt1, agtr1a, parla, hspd1, tars2,
atp7a, ptpmt1, sdhaf1, tp53, ethe1, ttc19, coq6, ephx1, etfb, crls1, lipt2, fdxr, coq4, col18a1b, tmem126a, prkn, cisd2, cox7a2l, pdhb, wfs1b, mrps23, cox5ab, dlat, mrpl12, tefm,
mrpl44, atp5po, fdx2, nsun3, cox14, twnk, sdhc, uqcc2, ears2, mrps2, pmpcb, guk1a, micos13, cox20, uqcc3, ndufs6, aqp4, lig3, atp5f1a, ndufs7, tmem70, cox15, agtr1b, lyrm7, lyrm4a,
ndufaf6, cox6a1, guk1b, uqcrh, parlb, tfam, mecr, bola3, si:dkey-32e23.4, cox5b2, mffb, ndufaf3, gfm2, suclg1, atp5f1d, etfa, pdha1b, gcsha, coa6, uqcrc1, rpgrip1, mt-nd4, sdhdb, top3a, col15a1b,
cox5aa, apoa4b.3, mffa, trmu, coa5, ndufb11, elac2, ndufaf4, timm22, mipepa, ndufaf2, sucla2, qrsl1, zgc:110319, cox8a, ndufa9a, ndufaf5, echs1, mtfmt, ndufc2, atp5f1e, col15a1a, cox10, coa3a, mief2,
atp5mc3b, gfm1, ndufa1, slc25a26, atp5mk, serac1, rrm2b, uqcrb, slc25a32a, sfxn4, polg2, atpaf2, ndufb9, mtrfr, zgc:153521, camkmt, pcxb, tsfm, apoa4b.2, mrm2, dnm1l, mt-nd3, pcxa, slc25a12, coa3b,
fars2, mul3, mul1, mrps34, cad, shmt2, taco1, cox18, timm8b, uqcrc2a, mt-co3, aars2, cox5ba, isca2, fastkd2, timmdc1, acad9, mpc1, trit1, ephx5, gatb, cox4i1, agk, ndufa2, coq2,
prorp, coq9, trmt10c, coq8b, cox11, slc25a21, coa8, gcshb, nars2, nfu1, gatc
